Disease: cone-rod dystrophy 22
Species: Xenopus tropicalis
Database: Alliance of Genome Resources disease annotations
Description: A cone-rod dystrophy that is characterized by loss of central vision due to cone photoreceptor degeneration, with onset of symptoms ranging from the first to fifth decades of life and that has material basis in homozygous mutation in the TLCD3B gene on chromosome 16p11.
Identifier: DOID:0081448
Synonyms: CORD22
Parent terms: is a cone-rod dystrophy; is a autosomal recessive disease
Evidence codes: IEA electronic annotation

Associated genes (1):
- tlcd3b (TLC domain containing 3B): implicated via orthology, IEA based on TLCD3B (Hsa), Tlcd3b (Mmu)
